Set: mirlet7d
Organism: Homo sapiens
Source: Harmonizome dataset GeneRIF Biological Term Annotations
Set type: biological term
Association: gene-biological term associations from literature-supported statements describing functions of genes
Measurement: association by literature curation
microRNA let-7d. microRNAs (miRNAs) are short (20-24 nt) non-coding RNAs that are involved in post-transcriptional regulation of gene expression in multicellular organisms by affecting both the stability and translation of mRNAs. miRNAs are transcribed by RNA polymerase II as part of capped and polyadenylated primary transcripts (pri-miRNAs) that can be either protein-coding or non-coding. The primary transcript is cleaved by the Drosha ribonuclease III enzyme to produce an approximately 70-nt stem-loop precursor miRNA (pre-miRNA), which is further cleaved by the cytoplasmic Dicer ribonuclease to generate the mature miRNA and antisense miRNA star (miRNA*) products. The mature miRNA is incorporated into a RNA-induced silencing complex (RISC), which recognizes target mRNAs through imperfect base pairing with the miRNA and most commonly results in translational inhibition or destabilization of the target mRNA. The RefSeq represents the predicted microRNA stem-loop. [provided by RefSeq, Sep 2009] (NCBI Entrez Gene Database, 406886)

Genes (2):
- SLC11A2 (solute carrier family 11 member 2)
- MIRLET7D (microRNA let-7d)
